Organism: Homo sapiens
Source: ChEA3 tissue library, prostate
Content: genes co-expressed with the factor in samples of this tissue

Co-expressed genes (300):
PSCA, REG4, DEFB132, ERVV-2, BX842568.4, SPANXB1, RNASEH2CP1, KLK1, CTSE, KRT8P41, CGB5, CRIP1, DOK4, SRY, KRT28, FXYD4, CTD-2139B15.1, PAPSS2, SPRY4, TPPP3, ACER2, ERVV-1, ANKRD36P1, SPTSSB, SPANXA1,
SPANXA2, FGF19, DAPL1, SDC2, ETV4, XG, FPR3, PPP1R12BP1, SLC39A2, KIF3C, RP6-24A23.6, TFF1, TMPRSS11E, NOX1, NMD3, FBP1, RP11-790I12.6, DLG2, B3GALNT1, AC006033.22, UGT2B25P, CRYBA4, KRT80, RP5-874C20.6, AC007322.7,
SMIM3, AC009947.2, FOXB2, BRF2, PRYP1, RBMY2AP, LYPD6, CDSN, OFD1P10Y, OFD1P9Y, CFAP36, CTC-429C10.7, RP1-127L4.10, MAGEB17, FAXDC2, RP5-874C20.7, FGF7P2, PLPBP, ATP5MGP5, TMEM45B, FAM47E-STBD1, LOC401913, XKRYP4, XKRYP5, RP11-427G18.1,
FN1, XKRYP6, FRS3, SOX21, ADGRF5, ATP12A, RBMY2HP, MMP20, USP9YP19, OR7E89P, RP11-96J19.4, CA12, MUC5AC, BASP1, MT4, UGT2B24P, AGR3, CADPS2, KISS1R, TRGV7, PHETA2, H2AC25, MAP6D1, XK, TSPY12P,
C1QTNF6, AC007274.5, ACAA2, KCNK17, RP13-347D8.1, LAMP5, TOX, TRBV21OR9-2, SGCD, USP9YP13, BARX1, SMAP1, NR0B1, WFDC5, ST3GAL5, CHST2, TGFB2, SUCO, LIX1, H2AC9P, CTC-575D19.1, GSTA3, NAP1L5, AC016694.2, ALK,
HS6ST3, CTD-2521M24.13, GLO1, CDH7, PFN2, TRGJP2, IRS4, TPTE2P4, TRIM24, INSIG2, ALG1L1P, RP11-80F22.8, XKRX, PRAC1, ORC3, RP1-261G23.4, RP11-115N12.1, AC009947.5, RAD17P1, RHOA, PDE3A, CLIC3, USP9YP17, RBMY2YP, F5,
ANKRD37, KLHL4, HSFY7P, HSFY8P, HACD2, DYNLL1P1, KCNA10, KRT223P, ERAS, PRR18, CKAP4, PEX6, IFI27, KCND2, LAMB1, TSPAN5, CHMP4C, CPOX, OPN1SW, CGB8, RP11-665E10.5, ELOCP17, ENPP3, PIP4P2, GAL3ST2,
LOXL3, P2RY1, FUNDC1, GDPD1, OARD1, CDY12P, CDY13P, PLPP5, DDHD2, IGFBP2, H2AP, DIRAS2, GFRA2, RTL8B, SLCO1C1, CDY14P, CDY23P, S100A10, UGT2B28, RP11-704M14.2, CDX2, ZMAT4, PRYP3, SPIN4, PXDNL,
AC007274.2, LAS1L, RAB1A, AC000041.10, TUBB2A, TMEM131L, UBE2E1, TRGV6, TRIQK, TRBV26OR9-2, CNOT8, FOXG1, EML1, ELOCP11, ELOCP16, SLC5A12, OFD1P12Y, PPT2-EGFL8, ARMC12, SOSTDC1, TRPC6P1, NEK11, DASS-161H22.6, SLC17A5, TNFRSF11A,
UGT3A2, ASH2L, LYPD6B, ACTBL2, CDY15P, MAP9, NME8, CAPRIN2, UGT2B11, SS18L2, SLC9A1, ETV7, AC005682.6, FGF7P1, GPR101, TRIM50, HSD17B11, SLC22A16, GNPAT, RAB24, NBPF7P, L1CAM, WNT11, NPM1P36, RBMY2JP,
DCAF12L2, BBS4, FKBP10, CRABP2, CILP2, KLK14, RPS4Y1, PCBP4, EIF3H, WDR13, SLC29A3, USP9YP11, RBM3, LGALSL, CNPY4, RFTN1P1, PRYP2, CTD-2503O16.1, KIF26A, RAB2A, CCNI2, OST4, KRT74, LINGO2, SYTL5,
ISCA2P1, LY6G5C, HTRA2, VN1R82P, TFPT, RP13-128O4.3, RP11-79D8.2, RTN2, AC013410.2, HIF1A, EML6, STK38, CYP4F23P, PGLS, ATOH8, MAGED1, POF1B, GSDMD, TBC1D3, KDELR2, MIR1199, GMCL1, MGAT5, TOR1B, EHBP1

Transcription factor: TWIST1 (twist family bHLH transcription factor 1)
